# GOBP_NEGATIVE_REGULATION_OF_TUMOR_NECROSIS_FACTOR_SUPERFAMILY_CYTOKINE_PRODUCTION

Organism: Homo sapiens
Source: MSigDB 2026.2.Hs, GO biological process

negative regulation of tumor necrosis factor superfamily cytokine production

Members (75):
- CD33 (CD33 molecule)
- ELF4 (E74 like ETS transcription factor 4)
- ADIPOQ (adiponectin, C1Q and collagen domain containing)
- CIDEA (cell death inducing DFFA like effector a)
- AKAP8 (A-kinase anchoring protein 8)
- MC1R (melanocortin 1 receptor)
- GHSR (growth hormone secretagogue receptor)
- PTPN22 (protein tyrosine phosphatase non-receptor type 22)
- IL10 (interleukin 10)
- MIR130A (microRNA 130a)
- MIR185 (microRNA 185)
- NR1H4 (nuclear receptor subfamily 1 group H member 4)
- TREM2 (triggering receptor expressed on myeloid cells 2)
- ORM1 (orosomucoid 1)
- TLR6 (toll like receptor 6)
- MIR98 (microRNA 98)
- DEFB114 (defensin beta 114)
- MIR140 (microRNA 140)
- NLRC3 (NLR family CARD domain containing 3)
- FXR1 (FMR1 autosomal homolog 1)
- MIR488 (microRNA 488)
- POMC (proopiomelanocortin)
- ILRUN (inflammation and lipid regulator with UBA-like and NBR1-like domains)
- SIRPA (signal regulatory protein alpha)
- THBS1 (thrombospondin 1)
- ARRB2 (arrestin beta 2)
- DICER1 (dicer 1, ribonuclease III)
- LILRB1 (leukocyte immunoglobulin like receptor B1)
- MIR708 (microRNA 708)
- RARA (retinoic acid receptor alpha)
- CLEC4A (C-type lectin domain family 4 member A)
- LTF (lactotransferrin)
- MIR132 (microRNA 132)
- ZC3H12A (zinc finger CCCH-type containing 12A)
- MIR125B1 (microRNA 125b-1)
- SLAMF1 (signaling lymphocytic activation molecule family member 1)
- IL37 (interleukin 37)
- IGF1 (insulin like growth factor 1)
- MIR149 (microRNA 149)
- LBP (lipopolysaccharide binding protein)
- MIR105-1 (microRNA 105-1)
- TSPO (translocator protein)
- SYT11 (synaptotagmin 11)
- IL4 (interleukin 4)
- IL27RA (interleukin 27 receptor subunit alpha)
- C5AR2 (complement C5a receptor 2)
- MIR195 (microRNA 195)
- RAD21 (RAD21 cohesin complex component)
- GHRL (ghrelin and obestatin prepropeptide)
- ARG2 (arginase 2)
- LILRA4 (leukocyte immunoglobulin like receptor A4)
- CD24 (CD24 molecule)
- BPI (bactericidal permeability increasing protein)
- MIR101-1 (microRNA 101-1)
- LGALS9 (galectin 9)
- CX3CL1 (C-X3-C motif chemokine ligand 1)
- SELENOS (selenoprotein S)
- TLR4 (toll like receptor 4)
- GAS6 (growth arrest specific 6)
- TNFAIP3 (TNF alpha induced protein 3)
- MIR204 (microRNA 204)
- MIR920 (microRNA 920)
- MIR181A2 (microRNA 181a-2)
- IRAK3 (interleukin 1 receptor associated kinase 3)
- CD274 (CD274 molecule)
- NFKBIL1 (NFKB inhibitor like 1)
- HAVCR2 (hepatitis A virus cellular receptor 2)
- VSIR (V-set immunoregulatory receptor)
- CHRNA7 (cholinergic receptor nicotinic alpha 7 subunit)
- GPNMB (glycoprotein nmb)
- LILRB4 (leukocyte immunoglobulin like receptor B4)
- CACTIN (cactin, spliceosome C complex subunit)
- PTPN6 (protein tyrosine phosphatase non-receptor type 6)
- ERRFI1 (ERBB receptor feedback inhibitor 1)
- GSTP1 (glutathione S-transferase pi 1)

Exact source: GO:1903556
